Set: MP:0001932 abnormal spermiogenesis
Species: Mus musculus
Database: Enrichr library MGI Mammalian Phenotype 2017
Set type: genes associated with a phenotype

Genes (46):
- Prdm9 (PR domain containing 9)
- Ppp1cc (protein phosphatase 1 catalytic subunit gamma)
- Brwd1 (bromodomain and WD repeat domain containing 1)
- Scml2 (Scm polycomb group protein like 2)
- Clcn2 (chloride channel, voltage-sensitive 2)
- Camk4 (calcium/calmodulin-dependent protein kinase IV)
- Iqcg (IQ motif containing G)
- Oca2 (oculocutaneous albinism II)
- Ip6k1 (inositol hexaphosphate kinase 1)
- Cdk2 (cyclin dependent kinase 2)
- Baz1a (bromodomain adjacent to zinc finger domain 1A)
- Parp11 (poly (ADP-ribose) polymerase family, member 11)
- Bscl2 (BSCL2 lipid droplet biogenesis associated, seipin)
- Tnp1 (transition protein 1)
- Septin4 (septin 4)
- Boll (boule homolog, RNA binding protein)
- Slc4a2 (solute carrier family 4 (anion exchanger), member 2)
- Fshr (follicle stimulating hormone receptor)
- Prnd (prion like protein doppel)
- Rfx2 (regulatory factor X, 2 (influences HLA class II expression))
- Taf4b (TATA-box binding protein associated factor 4b)
- Cstf2t (cleavage stimulation factor, 3' pre-RNA subunit 2, tau)
- Pafah1b1 (platelet-activating factor acetylhydrolase, isoform 1b, subunit 1)
- Qki (quaking, KH domain containing RNA binding)
- Cib1 (calcium and integrin binding 1)
- Tex19.1 (testis expressed gene 19.1)
- Dmc1 (DNA meiotic recombinase 1)
- Map7 (microtubule-associated protein 7)
- Slc72a1 (solute carrier family 71 member 1)
- Nectin2 (nectin cell adhesion molecule 2)
- Ccdc42 (coiled-coil domain containing 42)
- Kiss1 (KiSS-1 metastasis-suppressor)
- Gmcl1 (germ cell-less, spermatogenesis associated 1)
- Tarbp2 (TARBP2, RISC loading complex RNA binding subunit)
- Sohlh1 (spermatogenesis and oogenesis specific basic helix-loop-helix 1)
- Dnmt3l (DNA methyltransferase 3-like)
- Amph (amphiphysin)
- Osbp2 (oxysterol binding protein 2)
- Cyp19a1 (cytochrome P450, family 19, subfamily a, polypeptide 1)
- Fancg (Fanconi anemia, complementation group G)
- Bmp8a (bone morphogenetic protein 8a)
- Spata6 (spermatogenesis associated 6)
- Hook1 (hook microtubule tethering protein 1)
- Rara (retinoic acid receptor, alpha)
- Pick1 (protein interacting with C kinase 1)
- Kdm3a (lysine (K)-specific demethylase 3A)
